Organism: Homo sapiens
Source: miEAA, miRTarBase mature

microRNAs (2):
- hsa-let-7e-5p
- hsa-miR-26b-5p

microRNA set: ARNT2
